Disease: Left Ventricular Noncompaction 2
Species: Rattus norvegicus
Database: Rat Genome Database disease ontology annotations
Identifier: DOID:9002521
Synonyms: LVNC2
Parent terms: is a left ventricular noncompaction
Evidence codes: ISO sequence orthology

Genes annotated directly (1):
- Ttn (titin): ISO from ClinVar PMID:23975875
